# Interleukin-4 regulation of apoptosis

Organism: Homo sapiens
Source: Enrichr library BioPlanet 2019
Set type: genes taking part in a curated pathway
Resource: https://tripod.nih.gov/bioplanet/

Genes (267):
IL18, IL10, SERPINB4, CD9, ST6GAL1, SSBP2, STAT1, DNAJC3, STK17B, MCM3, SULF1, MAOA, DOK5, MXD1, VCAN, BMP4, NPAS2, DST, HPCAL1, NNMT, GUCY1B1, CPM, CXCL2, OBI1, CD8B,
HS3ST1, MS4A4A, CEBPB, ANOS1, GADD45B, NECTIN3, LRRTM2, ARHGAP25, GNAI1, PDZK1IP1, TPK1, RGS2, CITED2, CLDN18, ABCD3, MTHFR, GJA4, CCPG1, NUAK1, CYSLTR1, MX1, C1orf105, FBN1, JAG1, GEM,
IGHE, CDC25A, TNFSF10, MCM2, LIFR, FOXC1, CRYBG1, KIT, OSBPL11, GAS1, TRPV5, H2BC21, NINJ1, LOX, CYP1A1, MCM6, CHST10, WIZ, CHST2, SELE, ENPP1, CXCL8, CTSL, GPR183, GZMA,
PAWR, CYP1B1, GJA5, CASP2, ARG1, CCL23, TCF7, SLC39A8, ABHD8, TFPI, TLR4, LAMA3, TNC, FKBP5, RIPK2, MET, FAT1, DPPA4, RBMS1, TNS1, POU4F1, CDC45, ARID5B, RNF19B, CYP2E1,
ALOX5AP, ID3, CCL2, PLAAT1, CASP3, IL13RA2, MMP3, TNF, MCM7, FN1, ANXA1, ZDHHC17, MAF, PTX3, FCER2, PTGER2, NFIL3, HSPA8, LPL, LTB, EGFR, MCM4, CYTH1, TMOD1, DACT1,
ITGA2, GATA3, IL1RN, SERPINB3, EEF1A2, GBP2, LTB4R, GAS6, TOP2A, EGLN3, ELAVL2, ALDH1A2, DKK2, HOXB6, CCL20, ARHGAP32, SLC38A1, DMD, UPP1, ELL2, CXCR4, FOS, FCER1G, CAV3, ST8SIA1,
XCL1, GCSAM, TMEM259, CH25H, GZMB, CYSLTR2, CYP2A6, DDIT4, UBL3, CA2, MCM5, INHBA, MED16, ITGAM, RASGRP1, CLTB, F3, CD1C, SNAPC4, FJX1, VCAM1, PCDH7, SOS1, SLC22A4, CDKN1A,
PMCH, KLHL18, SPINT2, CD27, CSF2RB, GCNT1, IFI6, CHI3L1, BCL2L11, LITAF, COBLL1, RASA2, SLC11A2, MAP3K14, DUSP6, F13A1, CCL22, LGALS2, WNT5A, KCNN2, TIMP2, KLF15, ENOX2, HLA-DQB1, PTGS2,
UBE2L6, MT-CO1, IL13RA1, ACAN, TIMP3, PKNOX2, SUV39H2, BCL6, CPT2, PIK3CG, BMP2, ARL4C, RASGRP3, CLCN4, CD86, IFI16, IL6, CTSC, ALOX15, ATXN1, TNIK, TP53BP2, PPP1R16B, NDRG4, ACTN1,
RSAD2, IL7R, NKG7, POSTN, S100P, FCN3, RDX, SPP1, KCNK3, IL10RA, RAB11B, ITPKB, CLEC2B, SATB1, INAVA, CCL26, HSPB8, VDR, MYC, EDNRA, ALX1, RNASE2, IL4R, AMN, AICDA,
MAL, TLR2, EXT1, FGL2, CCDC71, LRRN3, MFNG, ALOX5, POU2AF1, JUN, PDGFB, DENND4A, DAAM1, MAD2L1, GATA6, CREM, S1PR1
